Organism: Homo sapiens
Source: Harmonizome dataset GeneRIF Biological Term Annotations
Set type: biological term
Association: gene-biological term associations from literature-supported statements describing functions of genes
Measurement: association by literature curation

Genes (93):
SDC1, VEGFA, CXCL13, GATA6, MMP9, CCNE1, NODAL, CD34, MKI67, MYC, CDK6, MAPK1, HNF1B, GSTT1, RUNX1, TP53, TGFBR2, IGF2, ING2, IGF2BP3, FAP, MC1R, NOS2, MUC4, CDKN1A,
MVP, RASSF10, NDP, ITGA9, PTGS2, KDR, PLAU, LGR5, DEFA3, LHX1, SMARCA4, FANCC, GDF5, CTNNB1, COL4A1, COL4A6, JAK2, GPC3, XRCC1, CALB1, SLC39A13, CTDSPL, MSH2, VEGFB, TERT,
AMACR, CDKN2A, LCN2, BCL2, FSCN1, KRAS, IHH, BRAF, ACTA2, MLH1, COL7A1, SCRIB, IGFBP2, MAD2L1, PECAM1, FGF2, ENG, SLC5A5, TRH, FHIT, FLI1, CEACAM5, ZBTB16, APLN, BAX,
IKBKG, SETBP1, PTCH1, CPS1, GHRHR, SCGB3A1, KRT19, STK11, MCM2, KCNH2, AQP4, DEFA1, GATA4, MECOM, TGFB1, HIF1A, CLDN11, ASIC1

Gene list: dysplastic
